# Posterior Fossa Meningioma

Organism: Homo sapiens
Source: DisGeNET, curated associations
Class: Neoplastic Process

Associated genes (12):
- AKT1 (AKT serine/threonine kinase 1): score 0.30; CTD; 1 papers
- ALAD (aminolevulinate dehydratase): score 0.30; CTD; 1 papers
- CST3 (cystatin C): score 0.30; CTD; 1 papers
- CSTB (cystatin B): score 0.30; CTD; 1 papers
- CTSL (cathepsin L): score 0.30; CTD; 1 papers
- HES1 (hes family bHLH transcription factor 1): score 0.30; CTD; 1 papers
- NF2 (NF2, moesin-ezrin-radixin like (MERLIN) tumor suppressor): score 0.30; CTD; 1 papers
- PGR (progesterone receptor): score 0.30; CTD; 3 papers
- PTEN (phosphatase and tensin homolog): score 0.30; CTD; 1 papers
- SMO (smoothened, frizzled class receptor): score 0.30; CTD; 1 papers
- MLLT10 (MLLT10 histone lysine methyltransferase DOT1L cofactor): score 0.30; CTD; 1 papers
- BAP1 (BRCA1 associated deubiquitinase 1): score 0.30; CTD; 1 papers

UMLS: C1565950
